Organism: Homo sapiens
Source: Harmonizome dataset DisGeNET Gene-Disease Associations
Set type: disease
Association: gene-disease associations curated from genetic association studies
Measurement: genetic association by data aggregation from genome-wide association and other genetic association studies

Genes (13):
ZIC2, CFC1B, DNAH5, MMP21, GDF1, DYNLT2B, CERS1, ACVR2B, FOXH1, LEFTY2, CFC1, CRIPTO, NEK8

Set: Asplenia Syndrome
Link: https://www.disgenet.org/browser/0/1/0/C0175707
